Gene list: signal sequence binding (GO:0005048)
Species: Caenorhabditis elegans
Database: WormEnrichr library Coexpression Predicted GO Molecular Function 2018
Set type: genes predicted for the term from their co-expression with genes already linked to it

Genes (127):
- act-2 (Actin-2)
- ama-1 (DNA-directed RNA polymerase II subunit RPB1)
- ani-1 (Anillin-like protein 1)
- apc-1 (Anaphase-promoting complex subunit 1)
- apc-17 (Anaphase-promoting complex subunit 1)
- ari-1.4 (Ariadne domain-containing protein;RBR-type E3 ubiquitin transferase)
- arid-1 (AT-rich interactive domain-containing protein arid-1)
- asb-1 (ATP synthase F(0) complex subunit B1, mitochondrial)
- C17G10.1 (uS12 prolyl 3-hydroxylase)
- C27D9.1 (F-box domain-containing protein)
- cdc-25.1 (M-phase inducer phosphatase cdc-25.1)
- cdc-48.2 (Transitional endoplasmic reticulum ATPase homolog 2)
- cdk-2 (Cyclin-dependent kinase 2;cyclin-dependent kinase)
- ced-3 (Cell death protein 3 subunit p17)
- cept-2 (diacylglycerol cholinephosphotransferase)
- cgh-1 (ATP-dependent RNA helicase cgh-1)
- chl-1 (ATP-dependent DNA helicase chl-1)
- chs-1 (Chitin synthase chs-1)
- cku-70 (Ku domain-containing protein)
- cpb-3 (Cytoplasmic polyadenylation element-binding protein 3)
- cye-1 (G1/S-specific cyclin-E)
- dna-2 (DNA replication ATP-dependent helicase/nuclease DNA2)
- drp-1 (Dynamin-1-like protein drp-1)
- dut-1 (dUTP diphosphatase)
- egl-45 (Eukaryotic translation initiation factor 3 subunit A)
- eif-2A (Eukaryotic translation initiation factor 2A)
- emb-4 (AAA_12 domain-containing protein;DNA2/NAM7 helicase-like C-terminal domain-containing protein;Intron-binding protein aquarius)
- ergo-1 (Piwi domain-containing protein;Piwi-like protein ergo-1)
- F52B5.2 (Protein kinase domain-containing protein)
- gla-3 (C3H1-type domain-containing protein)
- gld-1 (Female germline-specific tumor suppressor gld-1)
- gld-3 (Defective in germ line development protein 3)
- gld-4 (Poly(A) RNA polymerase gld-4)
- glh-3 (ATP-dependent RNA helicase glh-3)
- glp-1 (glp-1/Notch intracellular domain)
- hat-1 (Histone acetyltransferase type B catalytic subunit)
- him-1 (Structural maintenance of chromosomes protein 1)
- him-6 (RecQ-like DNA helicase blm-1)
- hira-1 (Protein HIRA;Protein HIRA-like C-terminal domain-containing protein)
- hmp-2 (Armadillo/beta-catenin-like repeat protein;Beta-catenin-like protein hmp-2)
- icp-1 (Inner centromere protein ARK-binding domain-containing protein)
- ima-2 (Importin subunit alpha-2)
- imb-2 (Importin N-terminal domain-containing protein)
- imb-3 (Importin N-terminal domain-containing protein)
- K12D12.5 (RNase H domain-containing protein)
- klp-19 (Kinesin-like protein klp-19)
- lem-4 (Ankyrin repeat and LEM domain-containing protein 2 homolog)
- lex-1 (Tat-binding homolog 7)
- mct-5 (Major facilitator superfamily (MFS) profile domain-containing protein)
- mes-1 (Protein mes-1)
- mes-4 (Histone-lysine N-methyltransferase mes-4)
- mex-1 (C3H1-type domain-containing protein)
- mex-5 (Zinc finger protein mex-5)
- mre-11 (Double-strand break repair protein mre-11)
- mrp-4 (Multidrug resistance-associated protein 1)
- mrp-7 (Multidrug resistance protein mrp-7)
- msh-2 (DNA mismatch repair proteins mutS family domain-containing protein)
- msh-6 (DNA mismatch repair protein)
- mut-7 (Exonuclease mut-7)
- natc-1 (Protein MAK10 homolog)
- nmy-2 (Myosin-11)
- npp-10 (Nuclear pore complex protein Nup98)
- npp-14 (Nuclear pore complex protein 14)
- npp-19 (Nucleoporin NUP35)
- npp-9 (Nuclear Pore complex Protein)
- nprt-1 (Nicotinate phosphoribosyltransferase)
- orc-1 (Origin recognition complex subunit 1)
- paa-1 (putative serine/threonine-protein phosphatase PP2A regulatory subunit)
- pam-1 (Puromycin-sensitive aminopeptidase)
- par-4 (Serine/threonine-protein kinase par-4)
- parp-1 (Poly)
- pash-1 (DRBM domain-containing protein)
- patr-1 (Protein PAT1 homolog 1)
- pgap-1 (GPI inositol-deacylase)
- plk-1 (Serine/threonine-protein kinase plk-1)
- pold-1 (DNA polymerase delta catalytic subunit)
- pole-1 (DNA polymerase epsilon catalytic subunit)
- prg-1 (Piwi-like protein 1)
- prmt-1 (Protein arginine N-methyltransferase 1)
- prp-8 (Pre-mRNA-splicing factor 8 homolog)
- psme-4 (Proteasome activator complex subunit 4)
- puf-8 (PUM-HD domain-containing protein)
- rcor-1 (REST corepressor rcor-1)
- rga-3 (Rho-GAP domain-containing protein)
- rga-4 (Rho-GAP domain-containing protein)
- rme-2 (EGF-like domain-containing protein)
- rnp-8 (RRM domain-containing protein)
- rpb-2 (DNA-directed RNA polymerase II subunit RPB2)
- rpn-1 (26S proteasome non-ATPase regulatory subunit 2)
- rpn-11 (26S proteasome non-ATPase regulatory subunit 14)
- rpn-2 (26S proteasome non-ATPase regulatory subunit 1)
- rrf-3 (RNA-directed RNA polymerase)
- samp-1 (Transmembrane protein 201 homolog)
- scc-1 (Sister chromatid cohesion protein 1)
- sel-10 (F-box/WD repeat-containing protein sel-10)
- sep-1 (Separin homolog sep-1)
- smgl-2 (ATP-dependent RNA helicase DHX34)
- spd-2 (Spindle-defective protein 2)
- srgp-1 (Rho-GAP domain-containing protein)
- such-1 (Suppressor of spindle checkpoint defect 1)
- T16G12.6 (Exportin-T)
- taf-6.2 (TAF6 C-terminal HEAT repeat domain-containing protein)
- tba-2 (Tubulin alpha-2 chain)
- tbb-1 (Tubulin beta chain)
- tbc-2 (PH domain-containing protein)
- tbcd-1 (Tubulin-specific chaperone D)
- tbp-1 (TATA-box-binding protein)
- tdpt-1 (5'-tyrosyl-DNA phosphodiesterase)
- tim-1 (Protein timeless homolog)
- tlk-1 (Protein kinase domain-containing protein;Serine/threonine-protein kinase tousled-like 1)
- uba-1 (E1 ubiquitin-activating enzyme)
- uba-2 (SUMO-activating enzyme subunit uba-2)
- ubq-1 (Ubiquitin-related)
- ufd-3 (PUL domain-containing protein;Ubiquitin fusion degradation protein 3 homolog)
- usp28 (USP domain-containing protein;putative ubiquitin carboxyl-terminal hydrolase K02C4.3)
- wago-1 (Argonaute protein wago-1)
- wee-1.3 (Membrane-associated tyrosine- and threonine-specific cdc2-inhibitory kinase wee-1.3)
- wrn-1 (ATP-dependent helicase wrn-1)
- xpb-1 (General transcription and DNA repair factor IIH helicase/translocase subunit XPB)
- xpd-1 (General transcription and DNA repair factor IIH helicase subunit XPD)
- Y57A10A.31 (RING-type domain-containing protein)
- ythc-2 (putative ATP-dependent RNA helicase spindle-E)
- zfr-1 (DZF domain-containing protein)
- zipt-7.1 (Zinc transporter zipt-7.1)
- ZK524.4 (SNF-related serine/threonine-protein kinase)
- zyg-12 (Zygote defective protein 12)
- zyg-9 (Zygote defective protein 9)
